Phenotype: brain lesion
Species: Mus musculus
Database: Mouse Genome Informatics, Mammalian Phenotype annotations of single-gene genotypes
Description: focal pathological changes characterized by alteration in the size, shape and organization of the cellular components of the brain tissue
Identifier: MP:0021002
Parent terms: is a abnormal brain morphology
Child terms with annotated genes: tau protein deposits (14); brain vacuoles (31); cerebral infarct (2)

Genes whose perturbation gives this phenotype (7):
- Serac1 (serine active site containing 1): Serac1<em1Bcgen>/Serac1<em1Bcgen> PMID:35235340
- Col4a1 (collagen, type IV, alpha 1): Col4a1<deltaex40>/Col4a1<+> PMID:15905400
- Sptb (spectrin beta, erythrocytic): Sptb<ja>/Sptb<ja> PMID:9373273
- Spta1 (spectrin alpha, erythrocytic 1): Spta1<sph>/Spta1<sph> PMID:9373273
- Notch3 (notch 3): Notch3<tm1.1Dwr>/Notch3<tm1.1Dwr> PMID:21940951; Notch3<tm1.1Dwr>/Notch3<+> PMID:21940951
- Vac14 (Vac14 homolog (S. cerevisiae)): Vac14<Gt(RRP155)Byg>/Vac14<Gt(RRP155)Byg> PMID:17956977
- Stmn1 (stathmin 1): Stmn1<tm1Wed>/Stmn1<tm1Wed> PMID:11839567

Further genes annotated to more specific terms (44):
Adnp, Arcn1, Aspa, Atp8a2, Atrn, Cav1, Clcc1, Clcn2, Coq9, Dnajc11, Eif2b5, Fuca1, Grn, Hepacam, Hltf, Hspa4, Ids, Il33, Immt, Khdrbs2, Klc1, Lrrk2, Lynx1, Man2c1, Mgrn1,
Mlc1, Mrpl3, Ndufs4, nmf67, Pde4b, Pde6a, Pepd, Pikfyve, Prkab1, Prkn, Prnp, Psen1, Slc17a5, Sod2, Sorl1, Sox10, Sptssb, Stub1, Zfp597
